protein localization to basolateral plasma membrane (GO:1903361)
Drosophila melanogaster, FlyEnrichr library GO Biological Process GeneRIF Predicted zscore

Set type: genes predicted for the term from their co-expression with genes already linked to it

Genes (9):
pins, disp, RasGAP1, cnk, Rok, Src42A, Kat60, Mi-2, Pak3
